Organism: Homo sapiens
Source: Enrichr library ClinVar 2025
Set type: genes associated with a disease
Resource: https://www.ncbi.nlm.nih.gov/clinvar/

Genes (131):
PLA2G6 CACNA1A NSD2 CUX1 SLC6A1 PACS1 GNB5 NDST1 DYRK1A TCTN1 CRADD KMT2E COL12A1 PIGT AHI1 EMC1 GLDC DYNC1H1 CTNNB1 RBM8A AKT3 NAA15 BCAP31 ARF3 FOXG1
CYP2U1 CAMK2A SET MOGAT2 ATRX FARS2 PPP2R5D TRPM3 SCN8A UNC80 HACE1 DDX3X ATP1A3 RPE65 ZNF260 PTPN11 MORC2 MECP2 MKS1 CDK13 PTEN GLI3 ACYP1 CHD6 SHANK3
MTO1 MEA1 PURA TCF7L2 CAMK2G KCNN2 RTN4IP1 SATB2 NKAP ASXL3 SNAP25 WDR45 ASXL1 PIK3CA DSPP TMPRSS9 ARFGEF1 ARID1B CPLANE1 CDK20 KMT2B HERC2 AP4M1 AHDC1 TSEN54
PTRH2 ZNF148 PTPN23 CEP290 POGZ ZNF41 LARS1 WWOX FBXL4 DDHD2 EEF1A2 MED13L TUBA1A KCNQ2 FLNA TNRC6B COQ8A BRD1 EBF3 KAT6A CUL4B SLC2A1 SMARCA5 SCN9A DPH1
EIF2AK2 ADNP ARHGEF9 KANSL1 EFTUD2 SCAMP5 GNB1 SRD5A3 TBC1D24 TUBB4A ACSF3 POLGARF CHD3 NUP107 ANKRD11 RNASE1 FANCD2 CLCN4 TBCK ZMYND11 EPG5 H3-3B PCGF2 EHMT1 KCNQ5
HEXA CCDC47 SCN1A NPC2 TAOK1 SON

Gene list: GLOBAL DEVELOPMENTAL DELAY
